GLIPR1 (Homo sapiens): relations recorded in curated interaction databases

GLIPR1 interacts with A1BG (BioGRID) [PMID 23333597]; ALOXE3 (IntAct/BioGRID) [PMID 26186194, 28514442, 33961781]; CKLF (BioGRID) [PMID 33961781]; CMTM6 (BioGRID) [PMID 26186194, 33961781]; DZANK1 (BioGRID) [PMID 23333597]; ENG (IntAct/BioGRID) [PMID 31540324]; HBB (BioGRID) [PMID 33961781]; HSPA5 (BioGRID) [PMID 23333597]; HSPA8 (BioGRID) [PMID 23333597]; HTT (IntAct) [PMID 32814053]; LCOR (IntAct) [PMID 35914814]; RNF4 (BioGRID) [PMID 29180619]; RPS29 (BioGRID) [PMID 23333597]; SF3B4 (BioGRID) [PMID 23333597]; SOX2 (BioGRID) [PMID 34732716]; TGOLN2 (BioGRID) [PMID 35696571].